# DG(20:5(5Z,8Z,11Z,14Z,17Z)/18:0/0:0)

Organism: Homo sapiens
Source: Harmonizome dataset HMDB Metabolites of Enzymes
Set type: metabolite
Association: protein-metabolite associations by manual literature curation
Measurement: association by literature curation

Genes (120):
- PLCZ1 (phospholipase C zeta 1)
- PRKCB (protein kinase C beta)
- ARHGEF28 (Rho guanine nucleotide exchange factor 28)
- AGK (acylglycerol kinase)
- PNPLA2 (patatin like domain 2, triacylglycerol lipase)
- KSR2 (kinase suppressor of ras 2)
- ARHGAP45 (Rho GTPase activating protein 45)
- PRKCE (protein kinase C epsilon)
- PLCB1 (phospholipase C beta 1)
- CDS2 (CDP-diacylglycerol synthase 2)
- PLCD1 (phospholipase C delta 1)
- DGAT2 (diacylglycerol O-acyltransferase 2)
- RASGRP2 (RAS guanyl releasing protein 2)
- STAC2 (SH3 and cysteine rich domain 2)
- ARAF (A-Raf proto-oncogene, serine/threonine kinase)
- RASGRP4 (RAS guanyl releasing protein 4)
- PRKCI (protein kinase C iota)
- PLEKHM1 (pleckstrin homology and RUN domain containing M1)
- PRKCH (protein kinase C eta)
- PRKCG (protein kinase C gamma)
- PLPP3 (phospholipid phosphatase 3)
- PNLIPRP1 (pancreatic lipase related protein 1)
- DAGLB (diacylglycerol lipase beta)
- CDC42BPG (CDC42 binding protein kinase gamma)
- UNC13B (unc-13 homolog B)
- VAV1 (vav guanine nucleotide exchange factor 1)
- LPL (lipoprotein lipase)
- DGKQ (diacylglycerol kinase theta)
- RASGRP3 (RAS guanyl releasing protein 3)
- DGKK (diacylglycerol kinase kappa)
- SGMS2 (sphingomyelin synthase 2)
- MOGAT3 (monoacylglycerol O-acyltransferase 3)
- TNS2 (tensin 2)
- PNLIPRP3 (pancreatic lipase related protein 3)
- SGMS1 (sphingomyelin synthase 1)
- DAGLA (diacylglycerol lipase alpha)
- PRKCD (protein kinase C delta)
- LIPE (lipase E, hormone sensitive type)
- LIPG (lipase G, endothelial type)
- PLCD4 (phospholipase C delta 4)
- DGKA (diacylglycerol kinase alpha)
- GMIP (GEM interacting protein)
- STAC3 (SH3 and cysteine rich domain 3)
- DGKB (diacylglycerol kinase beta)
- DGKD (diacylglycerol kinase delta)
- PLCB4 (phospholipase C beta 4)
- STAC (SH3 and cysteine rich domain)
- PRKCQ (protein kinase C theta)
- CDIPT (CDP-diacylglycerol--inositol 3-phosphatidyltransferase)
- VAV2 (vav guanine nucleotide exchange factor 2)
- DGAT1 (diacylglycerol O-acyltransferase 1)
- PLCB2 (phospholipase C beta 2)
- TRPC3 (transient receptor potential cation channel subfamily C member 3)
- RASSF5 (Ras association domain family member 5)
- PGS1 (phosphatidylglycerophosphate synthase 1)
- AWAT1 (acyl-CoA wax alcohol acyltransferase 1)
- PLEKHM1P1 (pleckstrin homology and RUN domain containing M1 pseudogene 1)
- SNTG1 (syntrophin gamma 1)
- PLPP2 (phospholipid phosphatase 2)
- PLCE1 (phospholipase C epsilon 1)
- ROCK1 (Rho associated coiled-coil containing protein kinase 1)
- MYO9A (myosin IXA)
- PITPNM1 (phosphatidylinositol transfer protein membrane associated 1)
- PLCG1 (phospholipase C gamma 1)
- DEF8 (differentially expressed in FDCP 8 homolog)
- PNPLA4 (patatin like domain 4, phospholipase and triacylglycerol lipase)
- PDZD8 (PDZ domain containing 8)
- CHPT1 (choline phosphotransferase 1)
- CDS1 (CDP-diacylglycerol synthase 1)
- RASGRP1 (RAS guanyl releasing protein 1)
- RACGAP1 (Rac GTPase activating protein 1)
- MOGAT2 (monoacylglycerol O-acyltransferase 2)
- PRKD1 (protein kinase D1)
- CHN2 (chimerin 2)
- DGKI (diacylglycerol kinase iota)
- GAL3ST1 (galactose-3-O-sulfotransferase 1)
- DGAT2L6 (diacylglycerol O-acyltransferase 2 like 6)
- RAF1 (Raf-1 proto-oncogene, serine/threonine kinase)
- CDC42BPA (CDC42 binding protein kinase alpha)
- PLCD3 (phospholipase C delta 3)
- PRKCZ (protein kinase C zeta)
- PLCG2 (phospholipase C gamma 2)
- AWAT2 (acyl-CoA wax alcohol acyltransferase 2)
- PRKD3 (protein kinase D3)
- DGKZ (diacylglycerol kinase zeta)
- BRAF (B-Raf proto-oncogene, serine/threonine kinase)
- CHN1 (chimerin 1)
- MOGAT1 (monoacylglycerol O-acyltransferase 1)
- PLCB3 (phospholipase C beta 3)
- PLCH2 (phospholipase C eta 2)
- DGKG (diacylglycerol kinase gamma)
- VAV3 (vav guanine nucleotide exchange factor 3)
- CEL (carboxyl ester lipase)
- UNC13C (unc-13 homolog C)
- ARHGEF2 (Rho/Rac guanine nucleotide exchange factor 2)
- LIPF (lipase F, gastric type)
- RASSF1 (Ras association domain family member 1)
- PLCH1 (phospholipase C eta 1)
- PNLIP (pancreatic lipase)
- PNLIPRP2 (pancreatic lipase related protein 2 (gene/pseudogene))
- CIT (citron rho-interacting serine/threonine kinase)
- RAPGEF2 (Rap guanine nucleotide exchange factor 2)
- PRKCA (protein kinase C alpha)
- CDC42BPB (CDC42 binding protein kinase beta)
- PRKD2 (protein kinase D2)
- ARHGAP29 (Rho GTPase activating protein 29)
- KSR1 (kinase suppressor of ras 1)
- LIPC (lipase C, hepatic type)
- TRPC6 (transient receptor potential cation channel subfamily C member 6)
- DGKH (diacylglycerol kinase eta)
- TRPC7 (transient receptor potential cation channel subfamily C member 7)
- DGKE (diacylglycerol kinase epsilon)
- ROCK2 (Rho associated coiled-coil containing protein kinase 2)
- PCYT1A (phosphate cytidylyltransferase 1A, choline)
- UNC13A (unc-13 homolog A)
- MYO9B (myosin IXB)
- PLEKHM3 (pleckstrin homology domain containing M3)
- PNPLA3 (patatin like domain 3, 1-acylglycerol-3-phosphate O-acyltransferase)
- AKAP13 (A-kinase anchoring protein 13)
- PLPP1 (phospholipid phosphatase 1)

Link: http://www.hmdb.ca/metabolites/HMDB07564
